Phenotype: Decreased circulating immunoglobulin concentration
Species: Homo sapiens
Database: Human Phenotype Ontology gene annotations
Description: An abnormally decreased level of immunoglobulin in blood.
Identifier: HP:0004313
Synonyms: Decreased antibody level in blood; Decreased circulating antibody level; Decreased immunoglobulin level; Decreased serum immunoglobulin; Hypogammaglobulinemia; Immunoglobulin deficiency
Parent terms: is a Abnormal circulating immunoglobulin concentration
Child terms with annotated genes: Decreased circulating IgA concentration (103); Decreased circulating IgM concentration (85); Panhypogammaglobulinemia (28); Decreased circulating IgG concentration (120); Agammaglobulinemia (27); Decreased circulating IgE concentration (11)

Genes with this phenotype in their diseases (96):
- ADA2 (adenosine deaminase 2): deficiency of adenosine deaminase 2 (OMIM:615688, 6/15)
- ADAMTS3 (ADAM metallopeptidase with thrombospondin type 1 motif 3): Hennekam syndrome (ORPHA:2136, very frequent)
- AK2 (adenylate kinase 2): Reticular dysgenesis (ORPHA:33355, very frequent)
- ATM (ATM serine/threonine kinase): Ataxia-telangiectasia (ORPHA:100, very frequent)
- ATP6AP1 (ATPase H+ transporting accessory protein 1): immunodeficiency 47 (OMIM:300972, 11/13)
- ATP6AP2 (ATPase H+ transporting accessory protein 2): congenital disorder of glycosylation, type IIr (OMIM:301045)
- BCL10 (BCL10 immune signaling adaptor): immunodeficiency 37 (OMIM:616098)
- BLM (BLM RecQ like helicase): Bloom syndrome (ORPHA:125, very frequent)
- CARD11 (caspase recruitment domain family member 11): severe combined immunodeficiency due to CARD11 deficiency (OMIM:615206, 1/1)
- CARMIL2 (capping protein regulator and myosin 1 linker 2): severe combined immunodeficiency due to CARMIL2 deficiency (OMIM:618131, 1/4)
- CCBE1 (collagen and calcium binding EGF domains 1): Hennekam syndrome (ORPHA:2136, very frequent)
- CCND1 (cyclin D1): Multiple myeloma (ORPHA:29073, frequent)
- CD27 (CD27 molecule): lymphoproliferative syndrome 2 (OMIM:615122, 6/19)
- CD55 (CD55 molecule (Cromer blood group)): protein-losing enteropathy (OMIM:226300, 11/11)
- CD70 (CD70 molecule): severe combined immunodeficiency due to CD70 deficiency (OMIM:618261, 3/4)
- CDCA7 (cell division cycle associated 7): ICF syndrome (ORPHA:2268, very frequent); immunodeficiency-centromeric instability-facial anomalies syndrome 3 (OMIM:616910)
- CIITA (class II major histocompatibility complex transactivator): Immunodeficiency by defective expression of MHC class II (ORPHA:572, frequent)
- CISD2 (CDGSH iron sulfur domain 2): Wolfram syndrome 2 (OMIM:604928)
- CNBP (CCHC-type zinc finger nucleic acid binding protein): Proximal myotonic myopathy (ORPHA:606, frequent)
- CSNK2A1 (casein kinase 2 alpha 1): Okur-Chung neurodevelopmental syndrome (OMIM:617062, 1/5)
- CTLA4 (cytotoxic T-lymphocyte associated protein 4): Autoimmune lymphoproliferative syndrome due to CTLA4 haploinsuffiency (ORPHA:436159, very frequent); autoimmune lymphoproliferative syndrome due to CTLA4 haploinsufficiency (OMIM:616100, 65/120)
- CTNNBL1 (catenin beta like 1): immunodeficiency 99 with hypogammaglobulinemia and autoimmune cytopenias (OMIM:619846, 1/1)
- CXCR4 (C-X-C motif chemokine receptor 4): WHIM syndrome 1 (OMIM:193670); WHIM syndrome (ORPHA:51636, frequent)
- DNMT3B (DNA methyltransferase 3 beta): ICF syndrome (ORPHA:2268, very frequent)
- EXTL3 (exostosin like glycosyltransferase 3): Skeletal dysplasia-T-cell immunodeficiency-developmental delay syndrome (ORPHA:508533, frequent); immunoskeletal dysplasia with neurodevelopmental abnormalities (OMIM:617425)
- FAT4 (FAT atypical cadherin 4): Hennekam syndrome (ORPHA:2136, very frequent)
- FBXL4 (F-box and leucine rich repeat protein 4): mitochondrial DNA depletion syndrome 13 (OMIM:615471, 1/1)
- FLNA (filamin A): Neuronal intestinal pseudoobstruction (ORPHA:99811, very frequent)
- HELLS (helicase, lymphoid specific): ICF syndrome (ORPHA:2268, very frequent); immunodeficiency-centromeric instability-facial anomalies syndrome 4 (OMIM:616911)
- ICOSLG (inducible T cell costimulator ligand): immunodeficiency 119 (OMIM:620825, 1/1)
- IGHM (immunoglobulin heavy constant mu): autosomal recessive agammaglobulinemia 1 (OMIM:601495, 7/7)
- IKBKB (inhibitor of nuclear factor kappa B kinase subunit beta): severe combined immunodeficiency due to IKK2 deficiency (OMIM:615592, 4/4)
- IKBKG (inhibitor of nuclear factor kappa B kinase regulatory subunit gamma): Hypohidrotic ectodermal dysplasia with immunodeficiency (ORPHA:98813, occasional); autoinflammatory disease, X-linked (OMIM:301081, 3/3)
- IKZF1 (IKAROS family zinc finger 1): pancytopenia due to IKZF1 mutations (OMIM:616873)
- IL6ST (interleukin 6 cytokine family signal transducer): immunodeficiency 94 with autoinflammation and dysmorphic facies (OMIM:619750, 1/1)
- ITK (IL2 inducible T cell kinase): lymphoproliferative syndrome 1 (OMIM:613011, 2/4)
- IVNS1ABP (influenza virus NS1A binding protein): immunodeficiency 70 (OMIM:618969)
- KNSTRN (kinetochore localized astrin (SPAG5) binding protein): Combined immunodeficiency with facio-oculo-skeletal anomalies (ORPHA:221139, frequent)
- KRT14 (keratin 14): Autosomal dominant generalized epidermolysis bullosa simplex, severe form (ORPHA:79396, occasional)
- KRT5 (keratin 5): Autosomal dominant generalized epidermolysis bullosa simplex, severe form (ORPHA:79396, occasional)
- LAT (linker for activation of T cells): severe combined immunodeficiency due to LAT deficiency (OMIM:617514, 2/3)
- MAN2B1 (mannosidase alpha class 2B member 1): alpha-mannosidosis (OMIM:248500)
- MGAT2 (alpha-1,6-mannosyl-glycoprotein 2-beta-N-acetylglucosaminyltransferase): MGAT2-CDG (ORPHA:79329, occasional)
- MOGS (mannosyl-oligosaccharide glucosidase): MOGS-congenital disorder of glycosylation (OMIM:606056); MOGS-CDG (ORPHA:79330, frequent)
- MSN (moesin): combined immunodeficiency due to moesin deficiency (OMIM:300988)
- MTHFD1 (methylenetetrahydrofolate dehydrogenase, cyclohydrolase and formyltetrahydrofolate synthetase 1): combined immunodeficiency and megaloblastic anemia with or without hyperhomocysteinemia (OMIM:617780, 1/1)
- MYSM1 (Myb like, SWIRM and MPN domains 1): bone marrow failure syndrome 4 (OMIM:618116)
- NFE2L2 (NFE2 like bZIP transcription factor 2): immunodeficiency, developmental delay, and hypohomocysteinemia (OMIM:617744, 1/4)
- NFKB1 (nuclear factor kappa B subunit 1): immunodeficiency, common variable, 12 (OMIM:616576)
- NFKB2 (nuclear factor kappa B subunit 2): Deficiency in anterior pituitary function-variable immunodeficiency syndrome (ORPHA:293978, very frequent)
- NFKBIA (NFKB inhibitor alpha): Hypohidrotic ectodermal dysplasia with immunodeficiency (ORPHA:98813, occasional)
- NHEJ1 (non-homologous end joining factor 1): Cernunnos-XLF deficiency (ORPHA:169079, very frequent); Cernunnos-XLF deficiency (OMIM:611291, 1/1)
- OAS1 (2'-5'-oligoadenylate synthetase 1): pulmonary alveolar proteinosis with hypogammaglobulinemia (OMIM:618042, 3/3)
- PIK3CD (phosphatidylinositol-4,5-bisphosphate 3-kinase catalytic subunit delta): Combined immunodeficiency with facio-oculo-skeletal anomalies (ORPHA:221139, frequent)
- PIK3CG (phosphatidylinositol-4,5-bisphosphate 3-kinase catalytic subunit gamma): immunodeficiency 97 with autoinflammation (OMIM:619802, 1/1)
- PLVAP (plasmalemma vesicle associated protein): diarrhea 10, protein-losing enteropathy type (OMIM:618183, 1/1)
- PRF1 (perforin 1): Familial hemophagocytic lymphohistiocytosis (ORPHA:540, occasional)
- PTEN (phosphatase and tensin homolog): macrocephaly-autism syndrome (OMIM:605309, very rare); Cowden syndrome 1 (OMIM:158350, very rare)
- PTPRC (protein tyrosine phosphatase receptor type C): immunodeficiency 105 (OMIM:619924, 1/1)
- RAG1 (recombination activating 1): T-B-NK+  severe combined immunodeficiency due to complete RAG1/2 deficiency (ORPHA:331206, very frequent)
- RAG2 (recombination activating 2): T-B-NK+  severe combined immunodeficiency due to complete RAG1/2 deficiency (ORPHA:331206, very frequent)
- RBM8A (RNA binding motif protein 8A): thrombocytopenia-absent radius syndrome (OMIM:274000)
- RECQL4 (RecQ like helicase 4): RAPADILINO syndrome (ORPHA:3021, occasional)
- RFX5 (regulatory factor X5): Immunodeficiency by defective expression of MHC class II (ORPHA:572, frequent)
- RFXANK (regulatory factor X associated ankyrin containing protein): Immunodeficiency by defective expression of MHC class II (ORPHA:572, frequent)
- RFXAP (regulatory factor X associated protein): Immunodeficiency by defective expression of MHC class II (ORPHA:572, frequent)
- RIPK1 (receptor interacting serine/threonine kinase 1): immunodeficiency 57 (OMIM:618108, 2/4)
- RMRP (RNA component of mitochondrial RNA processing endoribonuclease): Cartilage-hair hypoplasia (ORPHA:175, occasional)
- RNU4ATAC (RNA, U4atac small nuclear): Roifman syndrome (ORPHA:353298, frequent)
- RNU6ATAC (RNA, U6atac small nuclear): Mendez-Johnson immunoneurologic syndrome (OMIM:621585, 1/1)
- RPA1 (replication protein A1): pulmonary fibrosis and/or bone marrow failure, telomere-related, 6 (OMIM:619767, 1/4)
- RTEL1 (regulator of telomere elongation helicase 1): dyskeratosis congenita, autosomal recessive 5 (OMIM:615190)
- SAMD9L (sterile alpha motif domain containing 9 like): Ataxia-pancytopenia syndrome (ORPHA:2585, occasional)
- SH2D1A (SH2 domain containing 1A): X-linked lymphoproliferative disease due to SH2D1A deficiency (OMIM:308240, 10/13)
- SKIC3 (SKI3 subunit of superkiller complex): trichohepatoenteric syndrome 1 (OMIM:222470, 11/12)
- SLC25A13 (solute carrier family 25 member 13): Neonatal intrahepatic cholestasis due to citrin deficiency (ORPHA:247598, very frequent)
- SLC46A1 (solute carrier family 46 member 1): Hereditary folate malabsorption (ORPHA:90045, very frequent)
- SLC7A7 (solute carrier family 7 member 7): Lysinuric protein intolerance (ORPHA:470, very rare)
- SMARCAL1 (SNF2 related chromatin remodeling annealing helicase 1): Schimke immuno-osseous dysplasia (OMIM:242900, 1/2)
- SPINK5 (serine peptidase inhibitor Kazal type 5): Netherton syndrome (OMIM:256500, 1/1)
- STAT3 (signal transducer and activator of transcription 3): STAT3-related early-onset multisystem autoimmune disease (OMIM:615952, 4/13)
- STX11 (syntaxin 11): Familial hemophagocytic lymphohistiocytosis (ORPHA:540, occasional)
- STXBP2 (syntaxin binding protein 2): Familial hemophagocytic lymphohistiocytosis (ORPHA:540, occasional); familial hemophagocytic lymphohistiocytosis 5 (OMIM:613101, 1/1)
- TCN2 (transcobalamin 2): Transcobalamin II deficiency (ORPHA:859, frequent)
- TFRC (transferrin receptor): TFRC-related combined immunodeficiency (OMIM:616740)
- TONSL (tonsoku like, DNA repair protein): SPONASTRIME dysplasia (ORPHA:93357, occasional)
- TP53 (tumor protein p53): bone marrow failure syndrome 5 (OMIM:618165, 2/2)
- TRAF3 (TNF receptor associated factor 3): immunodeficiency 132B (OMIM:621096, 2/2)
- TRNT1 (tRNA nucleotidyl transferase 1): congenital sideroblastic anemia-B-cell immunodeficiency-periodic fever-developmental delay syndrome (OMIM:616084)
- TTC7A (tetratricopeptide repeat domain 7A): gastrointestinal defects and immunodeficiency syndrome 1 (OMIM:243150, 7/14)
- UHRF1 (ubiquitin like with PHD and ring finger domains 1): ICF syndrome (ORPHA:2268, very frequent)
- UNC13D (unc-13 homolog D): Familial hemophagocytic lymphohistiocytosis (ORPHA:540, occasional)
- XIAP (X-linked inhibitor of apoptosis): X-linked lymphoproliferative disease due to XIAP deficiency (OMIM:300635); X-linked lymphoproliferative disease due to SH2D1A deficiency (OMIM:308240, 10/13); X-linked lymphoproliferative disease due to XIAP deficiency (ORPHA:538934, occasional)
- ZBTB24 (zinc finger and BTB domain containing 24): ICF syndrome (ORPHA:2268, very frequent); immunodeficiency-centromeric instability-facial anomalies syndrome 2 (OMIM:614069)
- ZEB2 (zinc finger E-box binding homeobox 2): Mowat-Wilson syndrome due to a ZEB2 point mutation (ORPHA:261552, occasional); Mowat-Wilson syndrome due to monosomy 2q22 (ORPHA:261537, occasional)
- ZNF808 (zinc finger protein 808): pancreatic agenesis 3 (OMIM:620991, 1/1)

Genes in whose patients this phenotype was looked for and not seen (6):
- ITPR3 : immunodeficiency 133 (OMIM:621254, 0/1)
- RAD50 (RAD50 double strand break repair protein): Nijmegen breakage syndrome-like disorder (OMIM:613078, 0/1)
- EPG5 : neurodevelopmental disorder with parkinsonism or other movement abnormalities (OMIM:621506, 0/7)
- MCTS1 (MCTS1 re-initiation and release factor): immunodeficiency 118 (OMIM:301115, 0/4)
- CCNO (cyclin O): primary ciliary dyskinesia 29 (OMIM:615872, 0/8)
- HYOU1 (hypoxia up-regulated 1): granulocytopenia with immunoglobulin abnormality (OMIM:233600, 0/1)

Further genes annotated to more specific terms (131):
CPLX1 FAS LETM1 RNF168 IPO8 ERCC3 CR2 SASH3 LRBA DCLRE1C IRF2BP2 SP110 CD19 IGHG2 ALG12 FASLG TYMS PMM2 IKZF2 NSD2 IFIH1 SLC19A1 CASP8 SKIC2 SLC39A7
CASP10 CD40LG UNG TNFRSF13B MAP3K14 PRIM1 OTULIN CARS1 POLD1 MPLKIP DOCK8 PTCRA MTOR CD40 ITGAV ZNF341 SON BLNK TARS1 CD3E CD79B HLA-DQB1 MAN2B2 TOP2B DOCK11
ITCH ZAP70 CD3D DBR1 POLE TLR8 EPG5 TNFRSF9 LCK ARHGEF1 STIM1 SEL1L CBLB ORAI1 SPI1 RASGRP1 CAVIN1 NAE1 SPPL2A RNF113A CD247 CD81 PIGT NELFA PSMB9
CTBP1 ERCC2 VPS33A POLD3 GTF2H5 LIG1 TNFRSF13C IRF4 IL2RA NBN SIK3 FNIP1 IL6R IL2RG KDM6A SYK SH3KBP1 AARS1 IGLL1 KMT2D B2M AICDA TCF3 STAT2 LAMTOR2
JAK3 ITPR3 RAC2 RAI1 ADA CD79A SEC61A1 IGKC PIK3R1 RNF31 IL21R ICOS LRRC8A TRMU CTPS1 TIMM8A TOM1 TNFRSF11A WAS CD3G PIGG SLC5A6 GTF2E2 HLA-DQA1 IL21
LYN PLCG2 MS4A1 REL BACH2 BTK
